nBAF complex
Sus scrofa, Gene Ontology annotations

A SWI/SNF-type complex that is found in post-mitotic neurons, and in human contains actin and proteins encoded by the ARID1A/BAF250A or ARID1B/BAF250B, SMARCD1/BAF60A, SMARCD3/BAF60C, SMARCA2/BRM/BAF190B, SMARCA4/BRG1/BAF190A, SMARCB1/BAF47, SMARCC1/BAF155, SMARCE1/BAF57, SMARCC2/BAF170, DPF1/BAF45B, DPF3/BAF45C, ACTL6B/BAF53B genes. The nBAF complex along with CREST plays a role regulating the activity of genes essential for dendrite growth.

Identifier: GO:0071565
Parent terms: is a SWI/SNF superfamily-type complex
Aspect: cellular component
Evidence codes: IBA biological aspect of ancestor; IEA electronic annotation

Genes annotated directly (5):
- SMARCB1 (SWI/SNF related, matrix associated, actin dependent regulator of chromatin, subfamily b, member 1): part of, IBA; IEA
- ARID1A (AT-rich interaction domain 1A): part of, IBA
- SMARCC1 (SWI/SNF related, matrix associated, actin dependent regulator of chromatin subfamily c member 1): part of, IBA; IEA
- SMARCC2 (SWI/SNF related, matrix associated, actin dependent regulator of chromatin subfamily c member 2): part of, IBA; IEA
- ARID1B (AT-rich interaction domain 1B): part of, IBA

Genes annotated directly: part of, IEA (4):
- SMARCE1 (SWI/SNF related, matrix associated, actin dependent regulator of chromatin, subfamily e, member 1)
- SS18L1 (SS18L1 subunit of BAF chromatin remodeling complex)
- SMARCA4 (SWI/SNF related, matrix associated, actin dependent regulator of chromatin, subfamily a, member 4)
- SMARCD3 (SWI/SNF related, matrix associated, actin dependent regulator of chromatin, subfamily d, member 3)
